# TRPC5

Organism: Homo sapiens
Source: Harmonizome dataset Pathway Commons Protein-Protein Interactions
Set type: interacting protein
Association: protein-protein associations from low-throughput or high-throughput protein-protein interaction data
Measurement: association by data aggregation

transient receptor potential cation channel, subfamily C, member 5. This gene belongs to the transient receptor family. It encodes one of the seven mammalian TRPC (transient receptor potential channel) proteins. The encoded protein is a multi-pass membrane protein and is thought to form a receptor-activated non-selective calcium permeant cation channel. The protein is active alone or as a heteromultimeric assembly with TRPC1, TRPC3, and TRPC4. It also interacts with multiple proteins including calmodulin, CABP1, enkurin, Na(+)-H+ exchange regulatory factor (NHERF ), interferon-induced GTP-binding protein (MX1), ring finger protein 24 (RNF24), and SEC14 domain and spectrin repeat-containing protein 1 (SESTD1). [provided by RefSeq, May 2010] (NCBI Entrez Gene Database, 7224)

Genes (120):
PPFIA2 PXN CAMK2G TNNI3 DMD RASGRP4 TNFRSF1A DES MYL6 UBC TNNI2 MYL4 NEFL AKAP9 SORBS3 TCAP TNNI1 NEB TRPC4AP STXBP1 RASGRF1 PPFIA1 GRIN2D TPM4 SORBS1
TRPC6 MYH8 STMN3 STMN2 VAMP2 TRPC4 CPLX1 TERF2 CNGB1 RIMS1 STMN4 CAMK2B HOMER3 MYH6 PPP3CA GRIN1 TPM3 SLC17A7 SNAP25 RAB3A VIM TPM2 TPM1 MYBPC3 MYBPC1
MYBPC2 TMOD1 MYL3 PRKCD PYGM MYL6B SYT5 CNGA1 ITGA1 PYGL PSEN1 TNNT2 PRKCZ RASGRP1 ACTN3 MYL2 TNNT3 TNNC1 ACTG2 STX1A RASGRP2 TRPC3 ITPR3 PYGB ITPR1
STMN1 TRPC1 HOMER1 NFATC3 PPP3R1 CALD1 RHO PPFIA4 CALM1 TNNT1 PPP3CB GRIN2C TNNC2 TTN ACTN2 ITGB5 VCL GRIN2B MYL1 NFATC1 TSPOAP1 PSEN2 PLA2G4A RASGRF2 CAMK2A
MYH3 NFATC2 PRKCB HNF4A MYL9 SYT1 MX1 MYL12B MYH11 TLN1 ACTA2 DLG4 UNC13B TERF1 GRIN2A CAMK2D LMOD1 NHERF1 PPFIA3 PRKCA

Link: http://www.ncbi.nlm.nih.gov/gene/7224
